Organism: Homo sapiens
Source: Harmonizome dataset GeneRIF Biological Term Annotations
Set type: biological term
Association: gene-biological term associations from literature-supported statements describing functions of genes
Measurement: association by literature curation

Genes (30):
ACE, ADIPOQ, ADIPOR1, AGT, CD46, CIITA, CYP3A5, FGF23, FOXP3, HLA-B, HLA-G, IGHE, IL1RN, IL21, IL6, KCNJ2, KIR2DL2, KIR2DS2, MMP3, NPHS2, SLC30A8, STAT1, TLR2, TLR3, TLR4,
TNF, TNFAIP3, TNFRSF8, VDR, VEGFA

Gene set: posttransplantation
